Disease: Meningeal melanoma
Species: Homo sapiens
Database: DisGeNET, all sources
UMLS: C1334386
Class: Neoplastic Process

Score below 0.1, mostly text-mined (23):
ADRA1A, ADRA2B, BRAF, BRS3, EDNRA, GPR42, NRAS, SSTR4, TNF, FZD4, LPAR2, CXCR6, LPAR3, ACKR3, LGR6, MRGPRX3, MRGPRX4, GPR151, OXER1, GPRC6A, MRGPRX1, VN1R17P, GPR166P
